signal transduction in response to DNA damage
Macaca mulatta, Gene Ontology annotations

A cascade of processes induced by the detection of DNA damage within a cell.

Identifier: GO:0042770
Synonyms: DNA damage response, signal transduction; response to DNA damage stimulus by intracellular signaling cascade
Parent terms: is a DNA damage response; is a intracellular signal transduction
Child terms with annotated genes: DNA damage checkpoint signaling (77); DNA damage response, signal transduction by p53 class mediator (31); DNA damage response, signal transduction resulting in transcription (1)
Aspect: biological process
Evidence codes: IEA electronic annotation

Genes annotated directly: involved in, IEA (12):
- ABL1 (ABL proto-oncogene 1, non-receptor tyrosine kinase)
- ATM (ATM serine/threonine kinase)
- CASP9 (caspase 9)
- CRY1 (cryptochrome circadian regulator 1)
- FBXO31 (F-box protein 31)
- GADD45A (growth arrest and DNA damage inducible alpha)
- GRB2 (growth factor receptor bound protein 2)
- MAPK14 (mitogen-activated protein kinase 14)
- MAPK3 (mitogen-activated protein kinase 3)
- RBX1 (ring-box 1)
- STT3A (STT3 oligosaccharyltransferase complex catalytic subunit A)
- WNT1 (Wnt family member 1)

Further genes annotated to more specific terms (102):
- ABRAXAS1 (abraxas 1, BRCA1 A complex subunit)
- ACER2 (alkaline ceramidase 2)
- ATF2 (activating transcription factor 2)
- ATR (ATR serine/threonine kinase)
- ATRIP (ATR interacting protein)
- ATRX (ATRX chromatin remodeler)
- BABAM1 (BRISC and BRCA1 A complex member 1)
- BABAM2 (BRISC and BRCA1 A complex member 2)
- BATF (basic leucine zipper ATF-like transcription factor)
- BCL3 (BCL3 transcription coactivator)
- BLM (BLM RecQ like helicase)
- BRCA1 (BRCA1 DNA repair associated)
- BRCC3 (BRCA1/BRCA2-containing complex subunit 3)
- BRSK1 (BR serine/threonine kinase 1)
- CASP2 (caspase 2)
- CCND1 (cyclin D1)
- CDC14B (cell division cycle 14B)
- CDC5L (cell division cycle 5 like)
- CDK1 (cyclin dependent kinase 1)
- CDK5RAP3 (CDK5 regulatory subunit associated protein 3)
- CDKN1A (cyclin dependent kinase inhibitor 1A)
- CHEK2 (checkpoint kinase 2)
- CLOCK (clock circadian regulator)
- CLSPN (claspin)
- CRADD (CASP2 and RIPK1 domain containing adaptor with death domain)
- DONSON (DNA replication fork stabilization factor DONSON)
- DOT1L (DOT1 like histone lysine methyltransferase)
- DTL (denticleless E3 ubiquitin protein ligase homolog)
- DTX3L (deltex E3 ubiquitin ligase 3L)
- E2F1 (E2F transcription factor 1)
- E2F7 (E2F transcription factor 7)
- EIF2AK4 (eukaryotic translation initiation factor 2 alpha kinase 4)
- EME1 (essential meiotic structure-specific endonuclease 1)
- EME2 (essential meiotic structure-specific endonuclease subunit 2)
- ERCC6 (ERCC excision repair 6, chromatin remodeling factor)
- FOXM1 (forkhead box M1)
- FOXN3 (forkhead box N3)
- FZR1 (fizzy and cell division cycle 20 related 1)
- H2AX (H2A.X variant histone)
- HINFP (histone H4 transcription factor)
- HIPK2 (homeodomain interacting protein kinase 2)
- HUS1 (HUS1 checkpoint clamp component)
- IER3 (immediate early response 3)
- INTS7 (integrator complex subunit 7)
- KAT5 (lysine acetyltransferase 5)
- LOC716070
- LYN (LYN proto-oncogene, Src family tyrosine kinase)
- MAD2L2 (mitotic arrest deficient 2 like 2)
- MAP3K20 (mitogen-activated protein kinase kinase kinase 20)
- MBTPS1 (membrane bound transcription factor peptidase, site 1)
- MDM2 (MDM2 proto-oncogene)
- MDM4 (MDM4 regulator of p53)
- MRE11 (MRE11 homolog, double strand break repair nuclease)
- MRNIP (MRN complex interacting protein)
- MUS81 (MUS81 structure-specific endonuclease subunit)
- MYO6 (myosin VI)
- NBN (nibrin)
- NDRG1 (N-myc downstream regulated 1)
- NOP53 (NOP53 ribosome biogenesis factor)
- PARP9 (poly(ADP-ribose) polymerase family member 9)
- PAXIP1 (PAX interacting protein 1)
- PIDD1 (p53-induced death domain protein 1)
- PLK1 (polo like kinase 1)
- PLK2 (polo like kinase 2)
- PLK3 (polo like kinase 3)
- PML (PML nuclear body scaffold)
- PRAP1 (proline rich acidic protein 1)
- PRKDC (protein kinase, DNA-activated, catalytic subunit)
- PRPF19 (pre-mRNA processing factor 19)
- RAD1 (RAD1 checkpoint DNA exonuclease)
- RAD17 (RAD17 checkpoint clamp loader component)
- RAD9A (RAD9 checkpoint clamp component A)
- RAD9B (RAD9 checkpoint clamp component B)
- RFWD3 (ring finger and WD repeat domain 3)
- RHNO1 (RAD9-HUS1-RAD1 interacting nuclear orphan 1)
- RINT1 (RAD50 interactor 1)
- RPA2 (replication protein A2)
- RPL26 (ribosomal protein L26)
- RPP21 (ribonuclease P subunit p21)
- RPS27L (ribosomal protein S27 like)
- RPS6KA6 (ribosomal protein S6 kinase A6)
- SDE2 (SDE2 telomere maintenance homolog)
- SESN2 (sestrin 2)
- SP100 (SP100 nuclear antigen)
- STK38 (serine/threonine kinase 38)
- TAOK1 (TAO kinase 1)
- TAOK2 (TAO kinase 2)
- TAOK3 (TAO kinase 3)
- TFAP4 (transcription factor AP-4)
- TICRR (TOPBP1 interacting checkpoint and replication regulator)
- TIMELESS (timeless circadian regulator)
- TIPIN (TIMELESS interacting protein)
- TOPBP1 (DNA topoisomerase II binding protein 1)
- TP53 (tumor protein p53)
- TP53BP1 (tumor protein p53 binding protein 1)
- TRIAP1 (TP53 regulated inhibitor of apoptosis 1)
- TSNAX (translin associated factor X)
- UFL1 (UFM1 specific ligase 1)
- UIMC1 (ubiquitin interaction motif containing 1)
- USP10 (ubiquitin specific peptidase 10)
- USP28 (ubiquitin specific peptidase 28)
- WAC (WW domain containing adaptor with coiled-coil)
